Transcription factor: ZNF648 (zinc finger protein 648)
Species: Homo sapiens
Database: ChEA3 tissue library, prostate
Content: genes co-expressed with the factor in samples of this tissue

Co-expressed genes (300):
OR2L2, RP11-363I22.3, MTND5P21, OR2L8, OR2L6P, RP1-102G20.4, OR2T32P, RP11-29H23.7, BANF1P4, RP11-173A6.2, RP4-631H13.4, RP11-68I18.2, OR2L1P, RP11-466F5.3, OR2AK2, CLK3P2, RP11-439E19.6, OR13Z2P, GABRR1, RP11-291L19.1, RP4-800M22.4, FO538757.2, RP11-430C7.2, RP11-267N12.2, AC093162.3,
TPM3P7, RP11-488L18.6, NDUFAF4P4, TGIF2P1, LDHAP2, CYCSP10, OR2L9P, AK2P2, EEF1A1P32, CHCHD4P5, CYCSP4, SSX5, HMGN2P19, KCNJ9, RP11-21M7.2, RP5-1087E8.2, VDAC1P4, FCRL4, GAPDHP20, OR3D1P, USP29, RP5-926E3.1, RP11-378J18.6, RP11-384B12.3, HNRNPA1P59,
AADACL3, OR2T8, OR7E121P, SETP10, ARPC3P2, KB-1592A4.16, AL132640.1, GS1-304P7.2, RP11-452J6.2, CTA-253N17.1, RP11-296O14.2, IGHVII-23-1, RPL23AP23, RPS15AP12, ECEL1P1, DPPA3P1, SULT6B1, SNRPFP4, AC018867.1, RPL23AP92, LYZL4, AC110754.3, OR2M4, RPL34P6, RP11-277B15.1,
GLULP6, RP3-435K13.1, RP11-46A10.8, RP11-136C24.1, UBBP2, RP11-548N1.1, AC108032.1, OR13G1, RP11-107G24.3, RP4-775D17.1, AC092162.2, TRPM1, MTCO1P54, CFAP141, RP11-423F24.3, RPS29P6, RP11-393M18.5, RP11-88L20.1, AC016717.1, OR2L3, PTGES3P2, AC104306.1, OSTCP2, AC007559.1, RP4-809F4.1,
AC069154.4, RP11-564A8.8, AC068135.1, SLAMF6P1, MTND3P5, MTND4LP14, GHC-210E9.2, RP11-382D8.3, RP11-466F5.4, SETP9, AC074290.1, USP9YP3, AC083855.5, ATP6V0E1P2, RP11-815I22.1, AC114760.1, RP11-341N2.5, RP11-6C10.1, DYNLT3P2, AC098828.3, DRC7, NPM1P48, RP11-32P22.1, CTD-2342N23.2, RPL5P7,
IL19, PCED1CP, NDUFA3P3, FDPSP1, PGAM1P4, KRT18P52, AC066692.3, AC013399.3, MTND6P24, NLRP11, NBPF5P, LAMTOR5P1, AC068042.1, RPL23AP60, AC009303.3, GS1-115G20.2, RP11-537E18.1, UQCRBP2, CTD-2272D18.2, CIAO2AP2, RP4-612B18.1, RP11-134C1.1, SEPTIN7P9, ABCG8, RP11-211A18.1,
PDCL3P6, TPRX1, NTSR2, MTCO2P17, AC017078.1, MTCO3P17, AKR7A2P1, TMSB10P1, SETP8, AC073069.2, OR14A16, MTCO3P43, FABP7P1, PDC, RP11-27M5.1, NRBF2P2, PPIAP19, SPATA46, MTND3P17, HNRNPA1P47, TAF13P2, AC009477.7, PPP2R2DP1, AC010150.1, AC005539.2,
VWC2L, HDAC1P2, KRT18P17, FTH1P25, PHB1P11, FTH1P3, FAM177B, SAP18P3, RP11-448G4.2, SEC13P1, GMCL1P2, RP11-544M22.3, AC008171.1, OR1C1, C2orf66, TRIM67, FOXE3, OR7E28P, SLC22A13, AC074117.13, MTCO2P16, SULT1C2P2, AGPS-DT, MTND5P18, WDR64,
RPL21P23, RP11-479F13.1, DAP3P1, TSNAX-DISC1, MYL6BP1, RP11-551G24.2, ASS1P2, RP11-311B14.1, EEF1B2P7, RP4-597J3.1, MTATP6P17, RAB6C, RP11-536L3.4, MTATP6P16, MTND5P30, AC007256.5, RP11-690I21.1, RP1-206D15.5, DUTP6, AC094019.4, ENTR1P2, RP11-55K22.2, LYG2, CLEC4M, COX6CP14,
KRT18P39, SP9, RP11-365O16.5, RP11-760D2.13, FUCA1P1, LIMS4, PGBD4P8, RP11-296O14.1, FAM228A, AC092664.1, CDKL4, SNX18P4, LYARP1, BEST2, RIMKLBP2, C1orf146, AC017083.2, RARS1P1, AC114812.9, MTATP6P26, RP11-586E1.1, GPR62, SPMIP3, RPSAP16, RPS7P3,
AC092641.2, DUXAP7, RP11-426K3.1, MTND5P35, RP11-585F1.6, NECAP1P2, RP11-175B9.2, RP11-267J23.1, GDI2P2, RP11-488L18.3, AC073415.2, MTND4P26, HSD3BP2, RP11-565P22.6, LCE5A, POLHP1, AC009336.19, AC079248.1, MTND3P2, VSTM1, AC073410.1, ADORA2BP1, AC064836.3, RPL21P32, KRT8P15,
MTND5P14, RP11-421N8.1, AC090945.1, RP11-415K20.1, CIMIP6, RP5-935K16.2, RDH8, CCNJP2, RP11-562I5.2, OR6F1, ARSF, RP11-466F5.6, RP11-739N20.3, TPMTP2, RPL18AP7, PLGLA, OR2L13, FAM194C, AC006994.1, RP11-512G4.1, RP11-553N16.1, RPL36AP13, RPL23AP36, MICOS10P3, NHLH1
